Organism: Homo sapiens
Source: Enrichr library Rummagene signatures
Set type: gene sets mined from supplementary tables of open-access papers
Resource: https://rummagene.com/

Labelled up (20):
- VAV3 (vav guanine nucleotide exchange factor 3)
- GNA12 (G protein subunit alpha 12)
- CELSR2 (cadherin EGF LAG seven-pass G-type receptor 2)
- TRIM32 (tripartite motif containing 32)
- PLXNA4 (plexin A4)
- PAM (peptidylglycine alpha-amidating monooxygenase)
- EPHA2 (EPH receptor A2)
- EMP2 (epithelial membrane protein 2)
- PTPRM (protein tyrosine phosphatase receptor type M)
- SLC44A2 (solute carrier family 44 member 2 (CTL2 blood group))
- CD24 (CD24 molecule)
- TESK2 (testis associated actin remodelling kinase 2)
- CD47 (CD47 molecule)
- LPCAT1 (lysophosphatidylcholine acyltransferase 1)
- PKD2 (polycystin 2, transient receptor potential cation channel)
- NLGN2 (neuroligin 2)
- RAB12 (RAB12, member RAS oncogene family)
- SIRPA (signal regulatory protein alpha)
- SLC27A1 (solute carrier family 27 member 1)
- EPHB2 (EPH receptor B2)

Gene list: PMC9538974-JCB 202111137 TableS3.xlsx-AD16 EX527 Up Genes GO BP-Unnamed 74
Study: PMC9538974
